# positive regulation of protein modification process (GO:0031401)

Organism: Caenorhabditis elegans
Source: WormEnrichr library GO Biological Process 2018
Set type: genes annotated to a Gene Ontology biological process

Genes (20):
cam-1, clk-1, cyb-1, cyb-3, daf-2, epg-7, gcn-2, isp-1, kars-1, lars-1, lem-4, mig-23, mlk-1, nepr-1, pek-1, rack-1, scd-2, tlf-1, W03A5.1, wrm-1
